Organism: Drosophila melanogaster
Source: FlyBase phenotype annotations (phenotypic class, or the anatomical structure affected)

Genes whose perturbation gives this phenotype (2):
- LanA (Laminin A): LanA<9-32> (embryonic stage) PMID:7781902
- shakB (shaking B): shakB<2> PMID:10079511; shakB<11> PMID:10079511

Phenotype: muscle cell of abdominal 7 ventral oblique muscle 5
Any muscle cell (FBbt:00005074) that is part of some abdominal 7 ventral oblique muscle 5 (FBbt:00058734).
Identifier: FBbt:00000931
Synonyms: A7 VO5 cell
Parent terms: is a muscle cell of ventral oblique muscle 5; part of abdominal 7 ventral oblique muscle 5
